# N-(4-methoxyphenyl)acridin-9-amine

Organism: Homo sapiens
Source: Probes & Drugs

Targets (5):
- KDM1A (lysine demethylase 1A): biochemical pActivity 5.94
- KMT2A (lysine methyltransferase 2A): biochemical pActivity 4.05
- RAD52 (RAD52 DNA repair protein): biochemical pActivity 5.72
- GFER (growth factor, augmenter of liver regeneration): biochemical pActivity 7.8
- POLB (DNA polymerase beta): biochemical pActivity 4.8
